Organism: Aspergillus nidulans FGSC A4
Source: Gene Ontology annotations
Aspect: biological process
Evidence codes: IBA biological aspect of ancestor

Genes annotated directly (2):
- ANIA_08836 (serine/threonine protein kinase CLA4): involved in, IBA
- ste20: involved in, IBA

Further genes annotated to more specific terms (9):
- ANIA_01762 (LAMTOR1/MEH1 family protein)
- rho2 (putative Rho GTPase Rho 2)
- sskA (protein sskA)
- cpcB (guanine nucleotide-binding protein subunit beta)
- ptcG (type 2C protein phosphatase PTC1)
- hosA (histone deacetylase HOS2)
- ANIA_10138 (dual specificity protein phosphatase family protein)
- ANIA_03090 (guanine nucleotide-binding protein subunit alpha ganA)
- dspD (protein msgA)

GO term: regulation of MAPK cascade
Any process that modulates the frequency, rate or extent of signal transduction mediated by the MAP kinase (MAPK) cascade.
Identifier: GO:0043408
Synonyms: regulation of MAP kinase cascade; regulation of MAP kinase kinase kinase cascade; regulation of MAPKKK cascade; regulation of mitogen activated protein kinase cascade; regulation of mitogen activated protein kinase kinase kinase cascade; regulation of mitogen-activated protein kinase cascade
Parent terms: is a regulation of intracellular signal transduction
Regulates: regulates MAPK cascade
Child terms with annotated genes: regulation of stress-activated MAPK cascade (3); negative regulation of MAPK cascade (4); positive regulation of MAPK cascade (5); regulation of ERK1 and ERK2 cascade (1); regulation of pheromone response MAPK cascade (1); regulation of p38MAPK cascade (2)
